Disease: spermatogenic failure 70
Species: Homo sapiens
Database: Alliance of Genome Resources disease annotations
Description: A spermatogenic failure characterized by azoospermia or sperm immotility and necrozoospermia that has material basis in homozygous mutation in the PDHA2 gene on chromosome 4q22.3.
Identifier: DOID:0070569
Synonyms: SPGF70
Parent terms: is a autosomal recessive disease; is a spermatogenic failure
Evidence codes: IAGP association of genotype and phenotype

Associated genes (1):
- PDHA2 (pyruvate dehydrogenase E1 subunit alpha 2): implicated, IAGP
